Organism: Bos taurus
Source: Gene Ontology annotations
Aspect: biological process
Evidence codes: IBA biological aspect of ancestor; IEA electronic annotation

Genes annotated directly (1):
- NEDD4 (NEDD4 E3 ubiquitin protein ligase): involved in, IBA

Genes annotated directly: involved in, IEA (7):
- DNAJA3 (DnaJ heat shock protein family (Hsp40) member A3)
- FNTA (farnesyltransferase, CAAX box, subunit alpha)
- LRRK2 (leucine rich repeat kinase 2)
- MUSK (muscle associated receptor tyrosine kinase)
- PDZRN3 (PDZ domain containing ring finger 3)
- RAF1 (Raf-1 proto-oncogene, serine/threonine kinase)
- RAPSN (receptor associated protein of the synapse)

Further genes annotated to more specific terms (5):
- LRP4 (LDL receptor related protein 4)
- DAG1 (dystroglycan 1)
- CNTNAP1 (contactin associated protein 1)
- EFHC2 (EF-hand domain containing 2)
- F2R (coagulation factor II thrombin receptor)

GO term: neuromuscular junction development
A process that is carried out at the cellular level which results in the assembly, arrangement of constituent parts, or disassembly of a neuromuscular junction.
Identifier: GO:0007528
Synonyms: neuromuscular junction organization
Parent terms: is a synapse organization
Child terms with annotated genes: establishment of synaptic specificity at neuromuscular junction (1); synaptic assembly at neuromuscular junction (3); skeletal muscle acetylcholine-gated channel clustering (4); neuromuscular junction development, skeletal muscle fiber (1)
